Organism: Candida parapsilosis CDC317
Source: Gene Ontology annotations
Aspect: molecular function
Evidence codes: IEA electronic annotation

Genes annotated directly (2):
- SDS22 (type 1 protein phosphatase-activating protein): enables, IEA
- SPO7: enables, IEA

Further genes annotated to more specific terms (5):
CNB1, CPAR2_102450, CPAR2_400740, CPAR2_700430, CPAR2_704240

GO term: protein phosphatase regulator activity
Binds to and modulates the activity of a protein phosphatase.
Identifier: GO:0019888
Parent terms: is a phosphatase regulator activity
Child terms with annotated genes: protein phosphatase inhibitor activity (3); calcium-dependent protein serine/threonine phosphatase regulator activity (1); protein phosphatase activator activity (1)
